Organism: Homo sapiens
Source: miEAA, NPInter mature

microRNAs (4):
- hsa-miR-1321
- hsa-miR-198
- hsa-miR-3194-5p
- hsa-miR-455-3p

microRNA set: ELF3
